Organism: Homo sapiens
Source: ChEA3 tissue library, colon
Content: genes co-expressed with the factor in samples of this tissue

Co-expressed genes (300):
HOMER1, POLR2B, GCLC, SNRNP48, SBNO1, MATCAP2, TNFSF9, SIRT1, ZNF184, MAFA, TYW1B, CAMSAP1, ZSCAN12P1, RARS1, SPAG9, ZKSCAN5, RGS9BP, SRXN1, GAS2L3, SNIP1, SDE2, CGB8, PRDX1, SOX8, PITHD1,
AGTPBP1, RNF224, H1-6, ELOVL3, EIF2S1, RLF, FAM220A, RFC1, PRPF4, TMEM41B, RPL4P6, ZNF670, PIGH, CYSRT1, ZNF473, DDX21, RCOR1, ZNF77, SAR1A, RRN3, SMU1, ADNP2, CBX8, AREG, BAG5,
NUP133, UBE4A, WDHD1, RMC1, ETF1, LMNA, IFRD1, SUN1, ZNF204P, ODC1, NUP98, KLHL21, TRIM37, GGTA2P, ASNSP1, UBE3C, SRP54, TYW1, FANCM, SOCS7, GATAD2A, RBM27, CTSV, TFAM, OSGIN2,
LYPD3, ATG16L1, CCDC87, LRPPRC, ANXA1, CDCA2, ULBP3, SUPV3L1, RABEP1, PARD6B, CDC14B, BAG4, SETD3, OTUB2, DDX50, TUBB2A, EML5, CEP85, BAIAP2, TMEM270, FBXO45, RBAK, GTF2F2, VGF, MAP3K9,
RIPK4, USP9X, NUP58, ULBP1, ARMC1, SELENOI, TSFM, FBXO33, SMYD3, KLHL40, GPRIN1, GCC1, LAMC2, SLC39A9, RPL32P29, CLBA1, MASTL, USP17L1, ILF2, ARC, MARK3, USP17L4, LSG1, EIF4A3, MICU1,
TMX2P1, ELP1, ALKBH5, EXOC8, POR, IARS2, SBSN, TCP1, PLEKHA8, RIOK1, POLR1F, RAET1L, ZNG1B, CCT2, TENT4B, TOMM70, SLC5A3, DNA2, RP11-155G14.5, MEX3D, KIF14, LHB, CGB5, GATC, DIS3,
CCNB3, NOC3L, PPA1, OSBPL8, PAFAH1B2, ZNF860, ACTG1, PPP4R2, TUFT1, GAST, ZSCAN21, PSMC6, FASTKD5, YME1L1, RBBP5, PGM2, RAP2B, PPFIA1, USP1, HABP4, RAD17, RP11-1195F20.7, NIPA1, SLBP, SND1,
CKAP5, CDK5, CCSAP, UBA6, ZNF770, CAMK2N2, ZNF286A, SDC4, LMBR1, RANBP2, FAM222A, DDIT3, H2AC25, CD164L2, GRSF1, PITRM1, DNAJA2, LRRC20, ARL13B, SFR1, LRRC58, CASTOR2, GTF2H2B, TFRC, DAP3,
RDH8, ELOVL7, UTP14A, INTS2, DHX9, CBARP, WDCP, GZF1, SLC39A6, LGALS7B, MOAP1, GAPVD1, ZNF878, RPS6KB1, ATP5MC1P1, PPAT, TRIM33, LRRC8E, SAMD15, CXorf51A, TEX10, H2AZ2, NCAPD3, KIF11, CDK7,
ZNF263, GFM2, TNFRSF10B, TMPRSS9, KCTD5, KPNA4, RAET1K, AHCTF1, RSL24D1, RP11-863K10.4, CCNB1IP1, HSP90AA6P, CENPI, WIPI2, STEEP1, LAMA3, EIF3I, KIF3A, SGPP1, DRG1, TIMM17A, VDAC2, DLGAP5, TRAPPC6B, DHX40,
GLCE, MEMO1P1, PPM1J, BUB1, OPA1, VRK1, PACC1, PLAA, BRD7, WDR47, KLHL15, CENPF, ARG2, IL17C, IMPDH2, YRDC, RMND1, ECT2, ATP6V1A, RLIM, PPL, RNGTT, NUP43, IER3, GEMIN5,
XPO5, ZNF12, PPIL4, USP37, BLM, RNF20, FANCB, TAF4B, TNPO3, HESX1, LIN54, XRN2, GRHL1, KIF15, PLLP, SGMS2, EPOP, YOD1, CPD, PPP2CA, NARS1, TUBB3, ADAM17, TSPYL1, TMEM38B

Transcription factor: ZNF165 (zinc finger protein 165)
